Organism: Homo sapiens
Source: miEAA, NPInter mature

microRNAs (10):
- hsa-miR-1278
- hsa-miR-143-3p
- hsa-miR-3178
- hsa-miR-3190-5p
- hsa-miR-4770
- hsa-miR-575
- hsa-miR-6088
- hsa-miR-711
- hsa-miR-770-5p
- hsa-miR-942-5p

microRNA set: YIF1B
